fungiform papilla morphogenesis
Macaca mulatta, Gene Ontology annotations

The process in which the anatomical structures of the fungiform papilla are generated and organized. The fungiform papilla is a mushroom-shaped papilla of the tongue.

Identifier: GO:0061197
Parent terms: is a anatomical structure morphogenesis; part of tongue morphogenesis; part of fungiform papilla development
Child terms with annotated genes: fungiform papilla formation (1)
Aspect: biological process
Evidence codes: IEA electronic annotation

Genes annotated directly (2):
- SIX1 (SIX homeobox 1): involved in, IEA
- SIX4 (SIX homeobox 4): involved in, IEA

Further genes annotated to more specific terms (1):
HDAC1
